microRNA set: SHROOM3
Species: Homo sapiens
Database: miEAA, miRTarBase mature

microRNAs (29):
- hsa-miR-30c-5p
- hsa-miR-4646-5p
- hsa-miR-6847-3p
- hsa-miR-6514-3p
- hsa-miR-4530
- hsa-miR-4284
- hsa-miR-766-3p
- hsa-miR-3192-5p
- hsa-miR-30e-5p
- hsa-miR-214-5p
- hsa-miR-6506-5p
- hsa-miR-4769-3p
- hsa-miR-335-5p
- hsa-miR-3649
- hsa-miR-4314
- hsa-miR-6817-5p
- hsa-miR-338-3p
- hsa-miR-7977
- hsa-miR-24-3p
- hsa-miR-30b-5p
- hsa-miR-3925-3p
- hsa-miR-204-3p
- hsa-miR-619-5p
- hsa-miR-6811-3p
- hsa-miR-1537-5p
- hsa-miR-30d-5p
- hsa-miR-383-3p
- hsa-miR-646
- hsa-miR-30a-5p
